citrate synthase activity
Aspergillus nidulans FGSC A4, Gene Ontology annotations

Catalysis of the reaction: acetyl-CoA + H2O + oxaloacetate = citrate + CoA.

Identifier: GO:0036440
Synonyms: citrate (Re)-synthase activity; citrate (Si)-synthase activity
Parent terms: is a acyltransferase activity, acyl groups converted into alkyl on transfer
Aspect: molecular function
Evidence codes: IBA biological aspect of ancestor; IDA direct assay; IEA electronic annotation; IGI genetic interaction; IMP mutant phenotype; ISA sequence alignment

Genes annotated directly (3):
- ANIA_10973 (putative citrate synthase): enables, IBA
- citA: enables, IMP PMID:20173036; IBA; IEA; ISA PMID:9163747
- mcsA (citrate (Si)-synthase mcsA): enables, IDA PMID:10712680; IGI with AspGD:ASPL0000017362 PMID:20173036; IBA; IEA
